Organism: Homo sapiens
Source: ChEA3 tissue library, circulatory
Content: genes co-expressed with the factor in samples of this tissue

Co-expressed genes (300):
SFN, HOXC13, WFDC2, MAPK8IP2, KIRREL2, COL26A1, GRB7, ASPNAT, PRSS22, H2AB3, NEUROG2, H2AB2, HKDC1, EEF1A2, MST1R, HES6, CAMSAP3, EVPL, PHF21B, OR2B6, GALNT14, TNNT1, BRSK2, RTN4R, PLEKHG4B,
SLCO4A1, C19orf33, LRRN4, LSR, MCIDAS, RAB19, IRX2-DT, PDZK1IP1, TMEM40, TERT, GJB3, CITED4, ARHGEF16, CDRT15P10, OTX1, SPINT2, DMKN, ENTPD2, C1QL4, CLPSL2, MATN4, KRT8, VSTM1, KISS1R, RAP1GAP,
PDZD4, KRT16, BAIAP2L1, GAD1, KCTD14, S100A2, CCNO, PADI2, MNX1, CSPG5, KRT18, HMSD, IGFL1P1, MANEAL, CRYBG2, RHEBL1, CLDN1, FAM169A, RP11-149F8.3, LHX1, MT1E, ADGRB1, LARGE2, IGFL1, RIPPLY2,
NBEAP3, AC007325.4, ALOX12B, UGT2B7, FBXO2, PRKCZ, CD70, ZIC2, HSD17B10, TP73, LCN2, SACK1B, NMU, MAD2L2, TMEM151A, RARRES2P6, FAM241B, KREMEN2, HORMAD1, TRAIP, USP43, INSM2, LRTM2, C1QL1, NSUN5,
CATSPERZ, WWC1, DDX27, SYP, ABCA12, MT1JP, PKMYT1, RIMS3, AP1M2, DBNDD2, UBE2S, CNFN, UBE2C, DUSP9, PROC, ANXA8, COCH, KIF2C, PQBP1, FBXL16, MYBL2, RECQL4, PADI1, LY6K, RASGEF1C,
KIAA0319, CDT1, APOBEC3B, FAM43B, PRR5-ARHGAP8, CAPSL, NELFCD, FAM81A, NOTUM, KRT32, UCN2, CELSR3, FAHD2B, TRIML1, CTSV, NCOR1P1, RP11-392E22.9, CDC42BPG, DNAAF3, RIPK4, KCNN4, IFNLR1, OVOL2, TMEM52, HOXD11,
WDR62, ZBED10P, RPS6KA1, NUP210, RPL8, SLC48A1, TIMM17B, TINAG, ENO1, GSS, PSG9, CDK5R2, BP-2171C21.4, CHRM4, FAM25A, PAFAH1B3, CTAGE8, PDRG1, MISP, PALM3, GALR2, KLF14, F8A1, ARHGEF5, RP1-34B20.4,
BEGAIN, E2F1, S100A6, PAX2, HENMT1, MAP7, KLRC3, ADRM1, PLP2, RHOV, GJB7, TK1, CTNNBL1, KAAG1, PKP3, CIB2, CCNE1, ADORA1, CYP4F29P, SYNGR3, TGM4, ITPKA, AHCY, DLL3, HMGB2P1,
TRIM7, KHDC1L, PIMREG, CYC1, IL22RA1, OR2W6P, TIGD3, STRA13, GPRIN1, SLC29A2, E2F2, PPFIA3, TOMM40, CELSR2, LLGL2, MTG2, ELF3, ZNF593, ACTR5, DNAI1, NETO1, NUDT1, ZBED2, AUNIP, CATSPERQ,
CDCA5, BCL2L12, NRG2, DRC10, SYNGR4, F12, ABCC6P2, RBFA, EBI3, SEPTIN14P12, CHD5, CLPTM1L, DDX19B, LA16C-60H5.7, SMIM45, CDCA3, AC004556.1, DLX1, TMEM191B, NCAPH2, SSTR5, HSD11B2, RHOF, OTP, KRTAP2-4,
RBM11, RRP9, DISP3, BRD9, GPR3, ACD, TMEM63C, B4GALNT1, METTL27, C19orf48P, CAMKV, CA10, GRIN2C, CFAP144, MT2A, SUV39H1, GREP1, TUBB8B, CDK5RAP1, RP11-22B23.1, ZNF727, CHMP1A, XK, RP13-726E6.2, CCT5,
GPRC5D, PAX8, SNRPB, HRAS, HSPBP1, SERPINA6, SPDEF, DHDH, EMC9, ISYNA1, HNF1B, TRIP13, CNTROB, KRTDAP, KLHDC4, EIF6, SPATA33, ADISSP, AURKB, LAGE3, KPNA7, AC090945.1, HUS1B, CFAP73, AC013467.1

Transcription factor: LBX1 (ladybird homeobox 1)
